# alkylated DNA binding

Organism: Candida parapsilosis CDC317
Source: Gene Ontology annotations
Aspect: molecular function
Evidence codes: IEA electronic annotation

Binding to an alkylated residue in DNA.

Genes annotated directly (1):
- CPAR2_406980 (DNA-3-methyladenine glycosylase II): enables, IEA

Further genes annotated to more specific terms (1):
- CPAR2_200750 (uncharacterized protein)

Identifier: GO:0032131
Parent terms: is a damaged DNA binding
Child terms with annotated genes: O6-alkylguanine-DNA binding (1)
